congenital symmetric circumferential skin creases 2
Rattus norvegicus, Alliance of Genome Resources disease annotations

A multiple benign circumferential skin creases on limbs characterized by folding of excess skin, which leads to ringed creases, primarily of the limbs, intellectual disability, cleft palate, and dysmorphic features that has material basis in heterozygous mutation in the MAPRE2 gene on chromosome 18q12.1-q12.2.

Identifier: DOID:0112243
Synonyms: CSCSC2; MAPRE2-related condition
Parent terms: is a autosomal dominant disease; is a multiple benign circumferential skin creases on limbs
Evidence codes: IEA electronic annotation

Associated genes (1):
- Mapre2 (microtubule-associated protein, RP/EB family, member 2): implicated via orthology, IEA based on MAPRE2 (Hsa)
